Organism: Homo sapiens
Source: GeneSigDB
Tissue: Prostate
Study organism: Human
Platform: affy_U133Plus2
Source paper: PMID 19489030, SuppTable31

Genes (14):
- AREG (amphiregulin)
- CDH1 (cadherin 1)
- CLCA2 (chloride channel accessory 2)
- DSG2 (desmoglein 2)
- ESRP1 (epithelial splicing regulatory protein 1)
- FGFBP1 (fibroblast growth factor binding protein 1)
- ITGB6 (integrin subunit beta 6)
- KRT15 (keratin 15)
- KRT6A (keratin 6A)
- PTHLH (parathyroid hormone like hormone)
- S100A14 (S100 calcium binding protein A14)
- S100A2 (S100 calcium binding protein A2)
- SFN (stratifin)
- TMEM40 (transmembrane protein 40)

Signature: Prostate_Chambers09_18genes
SUPP. TABLE III.  Probes expressed 50-fold higher (p<0.05) in primary epithelial cells Probes that have previously been shown to be highly expressed in epithelial cells according to Oncomine are shown with an asterisk followed by a number corresponding to which study the data was obtained from. *1 Oudes et al data (13); *2Tomlins et al  data (19).
